TNF-alpha/NF-kappa B signaling complex (CHUK, BTRC, NFKB2, PPP6C, REL, CUL1, IKBKE, SAPS2, SAPS1, ANKRD28, RELA, SKP1)
Homo sapiens, Harmonizome dataset CORUM Protein Complexes

Link: http://mips.helmholtz-muenchen.de/genre/proj/corum/complexdetails.html?id=5196
Set type: protein complex
Association: protein-protein complex associations from curated complexes
Measurement: association by literature curation

Genes (12):
- ANKRD28 (ankyrin repeat domain 28)
- BTRC (beta-transducin repeat containing E3 ubiquitin protein ligase)
- CHUK (component of inhibitor of nuclear factor kappa B kinase complex)
- CUL1 (cullin 1)
- IKBKE (inhibitor of nuclear factor kappa B kinase subunit epsilon)
- NFKB2 (nuclear factor kappa B subunit 2)
- PPP6C (protein phosphatase 6 catalytic subunit)
- PPP6R1 (protein phosphatase 6 regulatory subunit 1)
- PPP6R2 (protein phosphatase 6 regulatory subunit 2)
- REL (REL proto-oncogene, NF-kB subunit)
- RELA (RELA proto-oncogene, NF-kB subunit)
- SKP1 (S-phase kinase associated protein 1)
